positive regulation of receptor-mediated endocytosis
Danio rerio, Gene Ontology annotations

Any process that activates or increases the frequency, rate or extent of receptor mediated endocytosis, the uptake of external materials by cells, utilizing receptors to ensure specificity of transport.

Identifier: GO:0048260
Synonyms: positive regulation of receptor mediated endocytosis; up regulation of receptor mediated endocytosis; up-regulation of receptor mediated endocytosis; upregulation of receptor mediated endocytosis
Parent terms: is a positive regulation of endocytosis; is a regulation of receptor-mediated endocytosis
Regulates: positively regulates receptor-mediated endocytosis
Aspect: biological process
Evidence codes: IBA biological aspect of ancestor; IEA electronic annotation; IMP mutant phenotype

Genes annotated directly (3):
- hspa8 (heat shock protein 8): acts upstream of or within, IMP PMID:24466061
- hip1 (huntingtin interacting protein 1): involved in, IEA
- bicd1a (BICD cargo adaptor 1a): involved in, IBA
